# NLRP3 inflammasome complex

Organism: Sus scrofa
Source: Gene Ontology annotations
Aspect: cellular component
Evidence codes: IBA biological aspect of ancestor; IEA electronic annotation; ISS sequence or structural similarity

An inflammasome complex that consists of three components, NLRP3 (NALP3), PYCARD and caspase-1. It is activated upon exposure to whole pathogens, as well as a number of structurally diverse pathogen- and danger-associated molecular patterns (PAMPs and DAMPs) and environmental irritants. Whole pathogens demonstrated to activate the NLRP3 inflammasome complex include the fungi Candida albicans and Saccharomyces cerevisiae, bacteria that produce pore-forming toxins, including Listeria monocytogenes and Staphylococcus aureus, and viruses such as Sendai virus, adenovirus, and influenza virus.

Genes annotated directly (3):
- CASP1 (caspase 1): part of, IBA; ISS
- DHX33 (DEAH-box helicase 33): part of, IEA
- GSDMD (gasdermin D): part of, IBA; IEA

Identifier: GO:0072559
Synonyms: NALP3 inflammasome complex
Parent terms: is a canonical inflammasome complex
